PGD (Homo sapiens): relations recorded in curated interaction databases

PGD interacts with AADAT (BioGRID) [PMID 31536960]; ABAT (BioGRID) [PMID 31536960]; ACAA2 (BioGRID) [PMID 26344197, 31536960, 35831314]; ACADM (BioGRID) [PMID 31536960]; ACE2 (BioGRID) [PMID 34709727, 36057605]; ACOX1 (BioGRID) [PMID 31536960]; ACTB (BioGRID) [PMID 34079125]; AGR2 (BioGRID) [PMID 30575818]; AGRN (BioGRID) [PMID 29872149]; AHCY (IntAct) [PMID 28877994]; AHSA1 (BioGRID) [PMID 22863883]; AKR1B1 (BioGRID) [PMID 31536960]; ALDH7A1 (BioGRID) [PMID 22863883]; ALDH9A1 (BioGRID) [PMID 22863883, 31536960]; ARF6 (IntAct) [PMID 17353931]; ATP1A1 (BioGRID) [PMID 35681168]; BAP1 (BioGRID) [PMID 35446349]; BCAR1 (IntAct) [PMID 28007913]; BIRC3 (BioGRID) [PMID 30948266]; BMI1 (IntAct) [PMID 34316702]; BRCA1 (BioGRID) [PMID 26831064]; BRD4 (BioGRID) [PMID 32416067]; BSG (BioGRID) [PMID 34709727]; CAV1 (BioGRID) [PMID 34079125]; CBX3 (BioGRID) [PMID 34079125].
PGD interacts with CCNF (BioGRID) [PMID 36114006]; CD274 (BioGRID) [PMID 32941674]; CDC42 (BioGRID) [PMID 31478661]; CDC73 (BioGRID) [PMID 27462432]; CDK2 (BioGRID) [PMID 21319273]; CDK4 (BioGRID) [PMID 21988832]; CDV3 (BioGRID) [PMID 26344197]; CEP290 (IntAct/BioGRID) [PMID 26638075]; CFTR (IntAct) [PMID 26618866, 36012204]; CHCHD4 (BioGRID) [PMID 31536960]; CHMP4C (BioGRID) [PMID 31586073]; CHORDC1 (BioGRID) [PMID 22863883]; CS (BioGRID) [PMID 31536960]; CTSL (BioGRID) [PMID 26344197]; CTTN (IntAct) [PMID 28877994]; DLD (BioGRID) [PMID 31536960]; DNAJA2 (BioGRID) [PMID 33957083]; DNAJC7 (BioGRID) [PMID 33957083]; DUSP21 (BioGRID) [PMID 28675297]; DUSP28 (BioGRID) [PMID 28675297]; ECHS1 (BioGRID) [PMID 31536960]; ECI1 (BioGRID) [PMID 31536960]; EEF2 (BioGRID) [PMID 22863883]; EIF4H (BioGRID) [PMID 22863883]; ETFA (BioGRID) [PMID 31536960].
PGD interacts with EZH2 (BioGRID) [PMID 36517590]; EZR (BioGRID) [PMID 26344197]; FABP5 (BioGRID) [PMID 26344197]; FBL (BioGRID) [PMID 34079125]; FH (BioGRID) [PMID 31536960]; FOXC1 (BioGRID) [PMID 34551306]; G6PD (BioGRID) [PMID 22863883]; GBE1 (IntAct/HPRD) [PMID 16169070]; GDI1 (BioGRID) [PMID 26344197]; GLA (BioGRID) [PMID 22863883]; GNAI3 (BioGRID) [PMID 22863883]; GOT1 (BioGRID) [PMID 31536960]; GSR (BioGRID) [PMID 31536960]; GSTO1 (BioGRID) [PMID 31536960]; HDAC6 (BioGRID) [PMID 35676659]; HEBP1 (BioGRID) [PMID 31536960]; HINT2 (BioGRID) [PMID 31536960]; HLA-B (IntAct) [PMID 17353931]; HMGB2 (BioGRID) [PMID 22863883]; HMOX2 (BioGRID) [PMID 31536960]; HNRNPH1 (BioGRID) [PMID 26760575]; HSPA1A (BioGRID) [PMID 32687490]; HSPA1B (BioGRID) [PMID 32687490]; HSPA7 (BioGRID) [PMID 32687490]; HSPA8 (BioGRID) [PMID 32687490].
PGD interacts with IDH1 (BioGRID) [PMID 31536960]; IKBKE (IntAct) [PMID 17353931]; IQCB1 (IntAct/BioGRID) [PMID 21565611]; ISG15 (BioGRID) [PMID 16009940, 33024031]; ISYNA1 (BioGRID) [PMID 26344197]; IVD (BioGRID) [PMID 31536960]; KEAP1 (IntAct) [PMID 34591642]; KYAT3 (BioGRID) [PMID 31536960]; L3MBTL4 (IntAct/BioGRID) [PMID 24981860]; LAP3 (BioGRID) [PMID 31536960]; LDHA (BioGRID) [PMID 22863883]; LDHB (BioGRID) [PMID 22863883]; LINC00632 (BioGRID) [PMID 36527092]; LINC01554 (BioGRID) [PMID 30809309]; LMTK3 (IntAct/BioGRID) [PMID 35384245]; LRRK2 (IntAct) [PMID 31046837]; LSM8 (BIND/IntAct/BioGRID/HPRD) [PMID 15231747]; LTK (IntAct/BioGRID) [PMID 35384245]; MAGOH (IntAct/BioGRID) [PMID 26496610]; MAP2K2 (IntAct/BioGRID) [PMID 32707033]; MAP3K7 (IntAct/BioGRID) [PMID 32707033]; MAPT (IntAct) [PMID 35063084]; MDH1 (BioGRID) [PMID 31536960]; MOV10 (BioGRID) [PMID 22658674]; MSN (BioGRID) [PMID 26344197].
PGD interacts with MYC (IntAct/BioGRID) [PMID 21150319, 29467282]; MYG1 (BioGRID) [PMID 22863883]; MYLK (IntAct/BioGRID) [PMID 32707033]; MYLK4 (IntAct/BioGRID) [PMID 32707033]; NAPA (IntAct) [PMID 28877994]; NAPG (IntAct) [PMID 28877994]; NCBP1 (BioGRID) [PMID 26344197]; NDRG1 (BioGRID) [PMID 22863883]; NEK4 (IntAct/BioGRID) [PMID 25798074]; NEK7 (IntAct/BioGRID) [PMID 32707033]; NKX2-1 (BioGRID) [PMID 28192407]; NXF1 (BioGRID) [PMID 22658674]; OAT (BioGRID) [PMID 31536960]; OFD1 (IntAct/BioGRID) [PMID 26638075]; OGT (BioGRID) [PMID 32994395]; OXCT1 (BioGRID) [PMID 31536960]; P4HB (BioGRID) [PMID 26344197]; PAK6 (IntAct/BioGRID) [PMID 32707033]; PARP1 (BioGRID) [PMID 35013556]; PDIA3 (BioGRID) [PMID 22863883]; PHGDH (IntAct) [PMID 28877994]; PLEKHA4 (BioGRID) [PMID 31091453]; PLEKHA7 (IntAct) [PMID 28877994]; PPARG (BioGRID) [PMID 30699358]; PRKAB1 (IntAct) [PMID 17353931].
PGD interacts with PRKCZ (IntAct/BioGRID) [PMID 32707033]; PRKD2 (IntAct/BioGRID) [PMID 32707033]; PRKN (BioGRID) [PMID 35256949, 35509820]; PRMT1 (BioGRID) [PMID 34728620]; PSEN1 (BioGRID) [PMID 31536960]; PYURF (BioGRID) [PMID 31536960]; RAB4A (BioGRID) [PMID 37232246]; RASA1 (IntAct/BioGRID) [PMID 31980649]; RBM39 (BioGRID) [PMID 28302793]; RBM8A (IntAct/BioGRID) [PMID 26496610]; RDX (BioGRID) [PMID 26344197]; RIGI (BioGRID) [PMID 32513696]; RIPK4 (IntAct/BioGRID) [PMID 32707033]; RPN1 (IntAct) [PMID 28877994]; RPRD1B (IntAct) [PMID 28877994]; RPS6KA1 (BioGRID) [PMID 22863883]; RPSA (IntAct) [PMID 28877994]; RRBP1 (IntAct) [PMID 28877994]; RSPRY1 (IntAct) [PMID 28877994]; SAFB (IntAct) [PMID 28877994]; SDC4 (IntAct) [PMID 28877994]; SEC13 (IntAct) [PMID 28877994]; SEC23A (IntAct) [PMID 28877994]; SEC23B (IntAct) [PMID 28877994]; SEC24C (IntAct) [PMID 28877994].
PGD interacts with SEH1L (IntAct) [PMID 28877994]; SEMA7A (IntAct) [PMID 28877994]; SEPHS1 (IntAct) [PMID 28877994]; SEPTIN2 (IntAct) [PMID 28877994]; SEPTIN7 (IntAct) [PMID 28877994]; SERPINH1 (IntAct) [PMID 28877994]; SET (IntAct) [PMID 28877994]; SETD1A (IntAct) [PMID 28877994]; SF1 (IntAct) [PMID 28877994]; SFPQ (IntAct) [PMID 28877994]; SGF29 (IntAct) [PMID 28877994]; SGTA (IntAct) [PMID 28877994]; SH3GL1 (IntAct) [PMID 28877994]; SH3KBP1 (IntAct) [PMID 28877994]; SHKBP1 (IntAct) [PMID 28877994]; SIPA1L3 (IntAct) [PMID 28877994]; SLBP (IntAct) [PMID 28877994]; SMARCB1 (IntAct) [PMID 30108113]; SMN1 (IntAct) [PMID 28877994]; SMN2 (IntAct) [PMID 28877994]; SMTN (IntAct) [PMID 28877994]; SNRNP70 (IntAct) [PMID 28877994]; SNW1 (IntAct) [PMID 28877994]; SNX9 (IntAct) [PMID 28877994]; SORBS1 (IntAct) [PMID 28877994].
PGD interacts with SORBS2 (IntAct) [PMID 28877994]; SORD (BioGRID) [PMID 22863883]; SOX2 (BioGRID) [PMID 34732716]; SPINT1 (IntAct) [PMID 28877994]; SPTAN1 (IntAct) [PMID 28877994]; SPTBN1 (IntAct) [PMID 28877994]; SQSTM1 (IntAct/BioGRID) [PMID 28877994, 33545068]; SRC (IntAct) [PMID 28877994]; SRRM2 (IntAct) [PMID 28877994]; SRRT (IntAct) [PMID 28877994]; SSR1 (IntAct) [PMID 28877994]; STAT1 (IntAct) [PMID 26966684]; STOML2 (IntAct) [PMID 28877994]; STON2 (IntAct) [PMID 28877994]; SUMO2 (BioGRID) [PMID 26344197]; SUMO3 (BioGRID) [PMID 26344197]; TAGLN (BioGRID) [PMID 26344197]; TALDO1 (BioGRID) [PMID 26344197]; TCEA1 (BioGRID) [PMID 22863883]; TERF1 (IntAct/BioGRID) [PMID 21044950]; TF (BioGRID) [PMID 31536960]; TGM2 (BioGRID) [PMID 22863883]; THOP1 (BioGRID) [PMID 22863883]; TRAF6 (IntAct) [PMID 17353931]; TRAP1 (BioGRID) [PMID 31536960].
PGD interacts with TRIM14 (BioGRID) [PMID 29053956]; TRIM67 (BioGRID) [PMID 36215168]; TUBB (BioGRID) [PMID 34079125]; TXNDC5 (BioGRID) [PMID 22863883]; TXNRD2 (BioGRID) [PMID 31536960]; UBE2M (BioGRID) [PMID 28581483]; UCHL3 (BioGRID) [PMID 26344197]; USPL1 (IntAct/BioGRID) [PMID 19615732]; WWOX (BioGRID) [PMID 24550385]; YWHAB (BioGRID) [PMID 22863883]; YWHAG (BioGRID) [PMID 22863883]; YWHAQ (BioGRID) [PMID 22863883]; ZDHHC5 (IntAct) [PMID 31402609]; ZFP36L2 (BioGRID) [PMID 29449217]; ZRANB1 (BioGRID) [PMID 35944360].